Organism: Rattus norvegicus
Source: Alliance of Genome Resources disease annotations
Evidence codes: IEA electronic annotation

Associated genes (1):
- Ap3b2 (adaptor related protein complex 3 subunit beta 2): implicated via orthology, IEA based on AP3B2 (Hsa)

Disease: developmental and epileptic encephalopathy 48
A developmental and epileptic encephalopathy characterized by seizure onset before 1 year of age, global developmental delay, intellectual disability, absent speech, and minimal or absent motor development that has material basis in homozygous or compound heterozygous mutation in the AP3B2 gene on chromosome 15q25.
Identifier: DOID:0080448
Synonyms: AP3B2-RELATED CONDITION; DEE48; early infantile epileptic encephalopathy 48; EIEE48
Parent terms: is a early infantile epileptic encephalopathy; is a autosomal recessive disease; is a developmental and epileptic encephalopathy
